Relations of Homo sapiens PRIM2 in curated interaction databases, through Pathway Commons

PRIM2 interacts with ACE2 (BioGRID) [PMID 36057605]; ACTC1 (BioGRID) [PMID 30890647]; AMMECR1 (BioGRID) [PMID 33961781]; ATG16L1 (BioGRID) [PMID 37689310]; ATG7 (BioGRID) [PMID 33961781]; BAG6 (IntAct/BioGRID) [PMID 26496610]; BBS1 (BioGRID) [PMID 33961781]; BMI1 (IntAct) [PMID 34316702]; BRD4 (BioGRID) [PMID 32416067]; BTF3 (BioGRID) [PMID 33961781]; BTF3L4 (BioGRID) [PMID 33961781]; CDC37 (BioGRID) [PMID 35831314]; CDK20 (BioGRID) [PMID 33961781]; CDK8 (IntAct/BioGRID) [PMID 29568061]; CHM (IntAct) [PMID 19615732]; CIAO1 (BioGRID) [PMID 23585563, 23891004, 37689310]; CIAO2B (IntAct/BioGRID) [PMID 23891004, 28178521]; DCAF10 (IntAct/BioGRID) [PMID 28514442]; DCAF11 (BioGRID) [PMID 37689310]; DUSP9 (IntAct/BioGRID) [PMID 27432908, 27880917]; EFTUD2 (BioGRID) [PMID 28515276]; ELAVL1 (BioGRID) [PMID 19322201]; ERP44 (IntAct/BioGRID) [PMID 28514442, 33961781]; FBXO32 (BioGRID) [PMID 33462405]; GFOD1 (BioGRID) [PMID 26186194].
PRIM2 interacts with HSCB (IntAct/BioGRID) [PMID 28380382]; JUN (IntAct) [PMID 25609649]; KDM1A (IntAct/BioGRID) [PMID 23455924]; KIF2A (BioGRID) [PMID 34079125]; KLHL20 (IntAct/BioGRID) [PMID 26186194, 28514442, 33961781]; LIG1 (BioGRID) [PMID 35831314]; MAD2L1 (BioGRID) [PMID 33961781]; MILR1 (BioGRID) [PMID 33961781]; MMS19 (IntAct/BioGRID) [PMID 22678361, 22678362, 23585563, 28178521, 32632277]; MOV10 (BioGRID) [PMID 22658674]; MRPS18C (BioGRID) [PMID 33961781]; MYC (BioGRID) [PMID 29467282, 35013218]; NEUROG3 (BioGRID) [PMID 33961781]; NLGN4Y (IntAct/BioGRID) [PMID 28514442, 33961781]; NTRK1 (BioGRID) [PMID 25921289]; OGT (BioGRID) [PMID 32994395]; PCNA (BioGRID/HPRD) [PMID 9563011, 35831314]; PIPSL (BioGRID) [PMID 33961781]; PLEKHA4 (BioGRID) [PMID 31091453]; PM20D2 (IntAct/BioGRID) [PMID 28514442, 33961781]; PNMA2 (BioGRID) [PMID 33961781]; POLA1 (IntAct/BioGRID/HPRD) [PMID 9563011, 12138179, 22593576, 22863883, 22939629, 28757209 and 1 more]; POLA2 (IntAct/BioGRID) [PMID 12138179, 22863883, 22939629, 28757209, 35831314]; POLD1 (BioGRID/HPRD) [PMID 9563011, 35831314]; POLD2 (BioGRID) [PMID 35831314].
PRIM2 interacts with POLD3 (BioGRID) [PMID 35831314]; POLE (BioGRID) [PMID 35831314]; POLE3 (BioGRID) [PMID 35831314]; POLR3H (BioGRID) [PMID 33961781]; PRIM1 (IntAct/BioGRID) [PMID 12138179, 22939629, 28514442, 28757209, 32296183, 33961781 and 1 more]; PRKN (BioGRID) [PMID 35256949, 35509820]; PRPS2 (IntAct/BioGRID) [PMID 26186194, 28514442, 33961781]; PSMC4 (BioGRID) [PMID 35831314]; PSMD11 (BioGRID) [PMID 35831314]; PSMD13 (BioGRID) [PMID 35831314]; RAE1 (IntAct/BioGRID) [PMID 19615732, 26186194, 28514442, 33961781]; RECK (BioGRID) [PMID 32296183]; RECQL4 (BioGRID) [PMID 29229926]; RFC1 (BioGRID/HPRD) [PMID 9563011, 35831314]; RFXANK (BioGRID) [PMID 33961781]; RGS20 (IntAct/BioGRID) [PMID 28514442, 33961781]; RNF31 (IntAct/BioGRID) [PMID 28514442, 33961781]; RPA1 (IntAct/BioGRID) [PMID 17673209, 35831314]; RPA2 (IntAct/DIP) [PMID 20643958]; S100B (BioGRID) [PMID 33961781]; SHARPIN (BioGRID) [PMID 33961781]; SLC31A1 (BioGRID) [PMID 33961781]; SNRNP40 (BioGRID) [PMID 37689310]; SPRED1 (IntAct) [PMID 32814053]; SSRP1 (BioGRID) [PMID 35271311].
PRIM2 interacts with STIP1 (BioGRID) [PMID 33239621]; STN1 (BioGRID) [PMID 26186194]; SUV39H1 (IntAct/BioGRID) [PMID 23455924]; TAF1 (BIND) [PMID 12808131]; TNFRSF1B (BioGRID) [PMID 33961781]; TOP1 (BioGRID) [PMID 35831314]; TOP2A (BioGRID) [PMID 35831314]; TPT1 (BioGRID) [PMID 28846114]; TRIM14 (BioGRID) [PMID 29053956]; TRIM28 (BioGRID) [PMID 29955894]; TRIM67 (BioGRID) [PMID 36215168]; USP37 (BioGRID) [PMID 26299517]; YWHAZ (IntAct) [PMID 15161933]; ZRANB1 (BioGRID) [PMID 35944360].
PRIM2 is affected by tetra-mu3-sulfido-tetrairon (IntAct) [PMID 12806117, 14681455, 26975377].
PRIM2 is in a complex with LIG1 (CORUM) [PMID 9563011]; PCNA (CORUM) [PMID 9114436, 9279361, 9563011, 11968016]; POLA1 (IntAct/CORUM) [PMID 9114436, 9279361, 9563011, 11968016, 12220650, 12806117 and 2 more]; POLA2 (IntAct/CORUM) [PMID 9114436, 9279361, 9563011, 11968016, 12220650, 12806117 and 2 more]; POLD1 (CORUM) [PMID 9114436, 9279361, 9563011, 11968016]; POLD2 (CORUM) [PMID 9114436, 9279361, 9563011, 11968016]; POLD3 (CORUM) [PMID 9114436, 9279361, 9563011, 11968016]; POLD4 (CORUM) [PMID 9114436, 9279361, 9563011, 11968016]; POLE (CORUM) [PMID 9114436, 9563011, 11968016]; POLE2 (CORUM) [PMID 9114436, 9563011, 11968016]; POLE3 (CORUM) [PMID 9114436, 9563011, 11968016]; POLE4 (CORUM) [PMID 9114436, 9563011, 11968016]; PRIM1 (IntAct/CORUM) [PMID 9114436, 9279361, 9563011, 11968016, 12220650, 12806117 and 2 more]; RFC1 (CORUM) [PMID 9114436, 9279361, 9563011, 11968016]; RPA1 (CORUM) [PMID 9114436, 9279361, 11968016]; TOP1 (CORUM) [PMID 9114436, 9279361, 11968016]; TOP2A (CORUM) [PMID 9114436, 9279361, 11968016].